Organism: Caenorhabditis elegans
Source: WormEnrichr library Anatomic Associations WormBase 2018
Set type: genes associated with an anatomical structure

Genes (9):
- inx-13 (Innexin)
- dpy-31 (Zinc metalloproteinase dpy-31)
- inx-5 (Innexin-5)
- pnc-1 (nicotinamidase)
- inx-12 (Innexin-12)
- lev-8 (AcetylCholine Receptor)
- ptr-10 (SSD domain-containing protein)
- unc-7 (Innexin;Innexin unc-7)
- itx-1 (InTestinal NeureXin-like)

Gene set: OLQsoDL(WBbt:0004426)
